# distal tubule morphogenesis

Organism: Danio rerio
Source: Gene Ontology annotations
Aspect: biological process
Evidence codes: ISS sequence or structural similarity

The process in which the anatomical structures of a distal tubule are generated and organized. The distal tubule is a nephron tubule that begins at the macula densa and extends to the connecting tubule.

Genes annotated directly (1):
- klhl3 (kelch like family member 3): involved in, ISS

Further genes annotated to more specific terms (1):
efhc2

Identifier: GO:0072156
Parent terms: is a nephron tubule morphogenesis; part of distal tubule development
Child terms with annotated genes: pronephric distal tubule morphogenesis (1); specification of distal tubule identity (1)
